Organism: Canis lupus familiaris
Source: Gene Ontology annotations
Aspect: biological process
Evidence codes: IEA electronic annotation

Genes annotated directly (3):
- SOX4 (SRY-box transcription factor 4): involved in, IEA
- TGFB2 (transforming growth factor beta 2): involved in, IEA
- HEY2 (hes related family bHLH transcription factor with YRPW motif 2): involved in, IEA

GO term: ascending aorta morphogenesis
The process in which the anatomical structures of the ascending aorta are generated and organized. The ascending aorta is the portion of the aorta in a two-pass circulatory system that lies between the heart and the arch of aorta. In a two-pass circulatory system blood passes twice through the heart to supply the body once.
Identifier: GO:0035910
Parent terms: is a anatomical structure morphogenesis; part of ascending aorta development; part of aorta morphogenesis
